Organism: Homo sapiens
Source: Harmonizome dataset Pathway Commons Protein-Protein Interactions
Set type: interacting protein
Association: protein-protein associations from low-throughput or high-throughput protein-protein interaction data
Measurement: association by data aggregation

Genes (447):
CSTA, STIP1, CCT3, GRWD1, FUS, LUC7L2, RPL7, CAPZB, RPL6, LIN7A, HNRNPUL1, SNRPF, H2BC21, RPS13, HSPA1L, DSG1, GUCY2F, RPL21, XRCC6, HSP90AA1, LRRC15, RPLP0, AGO2, KRT6A, PFN1,
PDXK, TUFM, KRT1, HADHA, RCBTB1, RPL15, FTO, DDX3X, RPL28, MAP1B, CCT6A, RPL11, SQSTM1, DNAJA1, MPP2, YBX1, RPS20, HNRNPH3, GABARAP, PFN2, DDX24, RO60, HSPA1B, PWP1, ATP6V1G2,
DHX36, SRSF11, PLRG1, NUCLEOLIN, PKP1, KRT35, YWHAE, RPL36, UBA52, PRPH, RPL18, ACAT1, G3BP2, LARP1, TRA2A, RPTN, KRT75, PRDX4, PACS1, PEBP1, RPL23, KHSRP, SNRPD3, SNRNP70, SRSF7,
NRF1, PDIA3, RPS16, SERPINB3, TTBK2, EEF2, HNRNPH1, G3BP1, S100A9, PCMT1, KRT77, RPL10A, HNRNPA0, ENO2, CHTOP, SSB, DDX21, EWSR1, SNRPE, EEF1A2, HSP90B1, APP, KRT6C, PAICS, UBC,
PRDX3, KRT76, ALB, DHX9, TOP1, SERBP1, SSBP1, FTSJ3, RPLP1, RFC1, DOK1, XRN2, UBR5, RPL24, WDR77, RBMXL2, EEF1A1, HNRNPA2B1, SNRPD1, PPP1CC, HSPH1, DDX17, DOK7, H1-10, RPS3,
GPI, PRDX1, TUBB, SNRPD2, ATG7, ARG1, TUBA1C, ALDH3A2, EIF2AK2, DSP, PPP2R1A, SLC25A5, ATG4B, RPL14, RPS25, RPL10L, PABPC1, DUT, DHX30, GTPBP4, NUDT21, IGBP1, CDC5L, KRT16, SPTAN1,
MCCC2, PRPF6, PLOD1, CLTC, ATG16L1, NAP1L4, STRAP, RPS2, IMPDH2, WBP2, ANK2, MARS1, HNRNPDL, RPS23, H2AC4, KRT85, SRSF1, RPL13A, SNRPA, AZGP1, NEK9, CTSA, SRSF3, CPSF6, HSPA5,
SRSF4, RPL3, TRIM45, HSP90AB1, TRAP1, ACTBL2, HSPA8, SEC24C, HNRNPA1, HNRNPH2, PRKCI, H2BC13, RPL30, AGO1, DNAJC10, SYNCRIP, HSP90AA2P, RFC4, EFTUD2, PHB2, LGALS3BP, NFKB1, CKB, PRDX6, NAP1L1,
CARM1, SNRNP27, DAP3, RBM4B, ENO1, NOM1, HNRNPL, RPS6, TUT4, ATG3, GARS1, HNRNPM, MATR3, TNRC6B, TMEM160, WDR62, RBM28, RCN2, HNRNPC, TMC1, NBR1, KRT13, LYAR, EIF4A1, KRT9,
CCT2, KRT82, EEF1G, CCT7, KRT78, RPL23A, RFC2, HNRNPR, STBD1, KRT10, RTRAF, PRPF38B, RBBP4, RPL22, RPL27, HSPB1, EBNA1BP2, KRT31, ELAVL1, IRGQ, SPTBN1, TFG, KARS1, CTPS1, AGL,
IPO5, TIA1, NUP210, RBM39, SFPQ, KYAT3, HSPE1, IGF2BP1, GAPDH, TARDBP, PHB1, RPL31, AAMP, DHX15, NOC3L, PUF60, PDCD6, PYGL, PPIA, PABPC4, GPC6, PURA, RPLP2, THOC6, RPS19,
BCL2L2-PABPN1, ALYREF, FAU, EEF1B2, CANX, CAD, ILF2, HNRNPU, RPL10, CKAP4, JUP, UNC80, HSPA9, DLST, DDX1, EXOSC3, RPL8, HNRNPK, RPS15A, NUP88, ACTB, HNRNPAB, PKM, RRP1, RAE1,
RPL19, SEC23B, MTPN, RPS7, UBA5, PDIA6, PRPF19, XRCC5, RPS5, RSL1D1, PRDX2, U2AF1, TGM3, WDR5, HADHB, SERPINH1, KRT2, TSLIG3A, HNRNPF, SMARCC2, SRSF2, DYNC1LI1, HSPD1, PTBP1, KRT5,
RANBP6, CALR, KRT6B, SDHA, KEAP1, SNRPG, TAF15, GSTP1, YBX3, RPS11, H4C6, RPL35A, RPL12, POLR2E, CLTCL1, HNRNPA3, ZNF638, PLOD3, RPL5, SRSF5, GM2A, RPS10, RPS18, SSR4, H1-2,
TRIM28, YAE1, SMARCC1, TUBA4A, SMARCA4, MDH2, VIM, SRSF10, PRMT1, HSPA7, HYOU1, SNRNP200, DAZAP1, RPS4X, DDX5, HSD17B10, PABPN1, AAK1, GFAP, HSPA4, SF3B4, STRBP, KRT14, RPL34, RPS17,
IGF2BP3, MIF, ILF3, CDSN, SMC1A, PSPC1, PPP3CB, HSPA6, DSG4, TUBB1, PRKDC, BAG3, RANBP2, RPS9, RAB11FIP5, KRT24, KRT80, NPM1, RPL7A, RPS8, HACD3, GTF3C3, U2AF2, YWHAZ, SEC23A,
RPS24, C1QBP, TCP1, TBC1D2B, MOV10, NOP2, FLG2, ATP5F1A, AHSA1, ACTA2, KRT33B, DGAT2L7P, GABARAPL2, TRIM21, SNRPC, MYBBP1A, P4HB, DPF2, KRT71, SNRPB, NIPSNAP2, C18orf32, EPRS1, ANKFY1, RPL13,
RBM34, NEDD4, RTCB, TIAL1, TSR2, TUBB4B, NUDT1, ATP5F1B, HNRNPD, TGM1, LANCL1, TXN, KRT3, SMARCB1, VSIG8, NCBP1, NIPSNAP1, CUL3, PHGDH, HSPA4L, RPL4, SLC25A3

Set: PAIP2
poly(A) binding protein interacting protein 2.  (NCBI Entrez Gene Database, 51247)
Link: http://www.ncbi.nlm.nih.gov/gene/51247
